Organism: Danio rerio
Source: singleCellBase
Tissue: Brain

Markers, PMID 33068532 (2):
- mfge8a (milk fat globule EGF and factor V/VIII domain containing a)
- s100b (S100 calcium binding protein, beta (neural))

Cell type: Glia cells, Brain
Subtypes: Radial glia cells
Papers: Emergence of Neuronal Diversity during Vertebrate Brain Development
